Organism: Homo sapiens
Source: GTRD 20.06 (part 2 of 2)
Method: at least one ChIP-seq meta-cluster of the factor in the promoter, -1000 to +100 bp from the transcription start site

Bound genes, continued:
ENSG00000258754, RNF5, AC125603.1, SIRT5, SLCO2A1, TMCO4, EIF3F, PIP4P1, MYL4, RDH13, AC090517.2, GAA, ZNF649, KLHL6-AS1, FRMPD2, CAPN14, VMP1, DDX3X, NQO1, SLC44A3-AS1, LIMS1, GCC2-AS1, LOC107986163, DUSP1, ENSG00000258896,
PTP4A1, MYDGF, ZMIZ1, DDX47, RPS2P31, ECT2, LOC105373888, ENSG00000188280, ATP5MC2, GET3, IQGAP2, MAP4K4, ENSG00000262879, NUDT4, SOX2-OT, RETNLB, RN7SL30P, MIR885, HLCS-AS1, GPR39, LINC02028, CRYM, SKIL, PCDHB10, LHX6,
PRKDC, ENSG00000273908, RN7SL252P, ST8SIA4, EIF4E3, GARIN1B, MAP3K20-AS1, SCNN1A, ILK, ENSG00000275585, CRISPLD2, ANXA3, RARS2, PDE7A, ENSG00000278975, PAFAH1B2P2, ENSG00000169093, ANKHD1-DT, DHX36, LRRC34, AGPAT1, RASSF8, ENSG00000226133, SOX6, FBXO38,
L3HYPDH, STMN1, ADAMTSL1, REG1B, RO60, UBXN10, CYP51A1-AS1, ENSG00000248351, IGSF9, AL049874.3, MRPL20-AS1, ENOSF1, LINC03152, BPNT2, HSDL2, ENSG00000279677, PHYHD1, RNF13, GCC1, NRM, C9orf72, ENSG00000232912, CDC27, CTNNA2, RNU6-53P,
CASP9, PLCXD1, CDK14, NUP210L, ZNF277, RNU6-1231P, KDM4B, SNORA41B, PSME3IP1, APC, IFT172, LOC105370532, F2RL2, ENSG00000230138, ZNF230, MB21D2, SH2D1B, TTC39C-AS1, NOVA1-DT, ZNF683, STMP1, AUP1, ENSG00000225302, PAPPA, FAM89A,
FAM228B, CDH12, NDUFV3, AC026691.1, IFT140, ENSG00000260450, SSR1, CDHR3, SLC2A4, SORT1, LOC100420658, ENSG00000280671, AL691459.1, TP53I13, LINC02841, BNC2-AS1, LIG4, AQP6, IFIT3, DHX40, RPL23AP71, LZTS2, TRAK2, ZNF585A, SAMD11,
BBS5, VN1R6P, ZNF827, ST3GAL5, ODAD2, RPL18AP8, ENSG00000269749, RPL21P119, LNPEP, PRKCH, ENSG00000168746, HOXC10, HERC6, OSBPL3, ENSG00000241661, ERI3, DKKL1, CA6, MIR4500HG, GPR148, ENSG00000250174, TTK, CAMKMT, IGF1, NOL4L,
SH3TC2-DT, CTNNA1, AC009951.5, ADAM19, MARK2, ENSG00000217041, EVA1C, RRAGC, SMARCA2, AZIN1, AC123595.2, RNU1-80P, TOGARAM1, UEVLD, AC018358.1, BCAT1, AC017053.1, AC002064.1, GRM3, PCDH19, SLC6A12, AHCYL1, HOXD13, AP002439.1, KMT5C,
ZNF587, FAM149A, CELSR1, MIR4452, PCBP1-AS1, TK1, RGPD8, LPP, PRKCI, ERGIC1, SLC22A8, ANKRD20A18P, RCC2-AS1, H1-5, XYLB, PLK3, ENSG00000272677, MBD4, SLTM, ZNF484, ARB2A, ENSG00000237945, CA5B, LMF2, SHOX2,
KLHL2, HROB, ENSG00000228445, CTNND1, NUCB2, EEF1A1P25, ZNF423, SLC2A8, ENSG00000265061, MIR1249, TAGLN2, ENSG00000238755, OXTR, RN7SL614P, C12orf75, LOC105371899, LASP1, SPTAN1, ENSG00000265758, RNF103, CER1, AC015912.1, CCBE1, RPS12, RTKN,
RELCH, MIR181A2HG, ENSG00000258101, ENSG00000224795, ENSG00000267852, AC011731.1, SSU72-AS1, CNOT2, SALL2, AL136307.1, GRIP1, FAM151B, IGF2BP3, RPS27AP4, MTCO3P44, RPS7P3, RDH12, ACE2, VOPP1, TMEM70, RAB3C, GS1-204I12.4, CCND1, LRMDA, ADAM28,
ST6GAL2, AC106744.1, LEMD2, PATL1, ZNF711, ENSG00000273084, ENSG00000231747, TULP3, AC008676.1, KRR1, GPC1, MBNL3, PURPL, Y_RNA, AKAP19, CNKSR3, BTBD19, PXN, SF3A3, AP001922.6, EPSTI1, TMEM260, MIR4472-2, AC126323.3, FBXL18,
DLG4, CKAP2L, YWHAZ, ASXL3, PHOX2B, RAI1, AC005912.2, PCSK1, ARHGEF1, VDAC1P13, OBSL1, TIMP4, SCRIB, MARCHF3, ESR2, CCDC50, ENSG00000241535, CDH2, LINC03065, MATN1-AS1, LOC105373346, AL049651.2, ST3GAL1, LINC02862, SPTB,
GTF2H3, AP000146.1, CD33, TAX1BP1, SRPX, ARHGAP4, GALNT18, CHD1L, SMCR8, CTAGE12P, AC087190.1, ENSG00000256311, CFAP68, TOR1AIP1, NFIA, ABT1, ENSG00000228275, PTGS2, FERMT1, VEPH1, EIF4G1, WARS1, COX6CP14, MTCO1P45, GINS3,
SAMD14, NTRK2, PROX1-AS1, CLN8, NUP93, POGLUT2, AL360268.2, TRAJ45, USP2, RN7SL719P, ENSG00000197445, ITGB5, MCF2, PCNX2, YAP1, GDAP1L1, TMSB10, LOC105371574, EYA2, MIR2113HG, DOT1L, FAM107B, PDIA5, CEP164, ANXA2,
ENSG00000279056, ENSG00000263125, PLSCR4P1, TRGV9, TXNL4B, PDE6G, MRPL2, MACROD2, SLC66A2P1, RAD51B, ZNF790, ENSG00000258474, GSDME, ENSG00000196433, SNORA74, AC084346.1, HOXC9, LGALS14, AAAS, PRKD3, ENSG00000232498, PAX2, PGAM1, ALKAL2, AC009133.3,
P2RY6, ENSG00000273269, CYP2T1P, LOC105369885, HOXC-AS2, GATAD2A, DDX19B, MIS18BP1, ENSG00000224043, NHLRC1, AC012355.1, ZNF608, AC087501.1, SLC5A10, ATAD1, STRA6, DUSP6, F10-AS1, DAOA, LINC02387, PI4KB, AC116025.2, ZNF558, CCDC175, ATM,
BANCR, HOMER3, OR5P1P, ANKS1A, PTPRK, SERTM2, ENSG00000239941, SLC12A8, LINC00479, CRHR2, RAPH1, AC006033.2, NDRG4, SPRY2, ENSG00000169075, ZNF609, ENSG00000249981, HPR, ENSG00000225365, MAP3K7CL, TMPRSS15, ENSG00000256007, PUM2, ENSG00000225347, ENSG00000277072,
WWC1, LINC00570, CALD1, FTO, AKAP13, NAPEPLD, TMEM97, ENSG00000273049, UBA5, CHAC1, AGAP1, AL645939.4, BMI1, MAMSTR, HS3ST1, RNU1-75P, SMIM35, PICALM, ZSCAN2, ENSG00000237490, GPATCH3, TEAD2, ARID1A, LRP2BP, AC007384.1,
LTBP3, ZBED11, ATP13A5, AKNA, CTNNA3, ENSG00000151067, RTN4, KCNN2, GNB1, FOSL2, CYB5R2, EIF2B2, EPHA4, AC130710.1, NT5DC1, SEMA4D, MYLK, RFX5-AS1, LINC00261, AC019209.1, LTBP2, PAM, PDGFRB, SPDL1, PIGO,
LTBP4, ACCS, PSMG3P2, TRIM59-IFT80, SOX5, PPP6R1, ENSG00000251569, FOXA1, ACSF2, PCDHGC4, AHI1-DT, NRXN1, PCDH15, UBE2O, BFSP1, ALDH3A2, LNCHR1, LOC101928392, NSUN6, CALCR, ENSG00000243498, JAKMIP2-AS1, SEC62, NR5A2, C1orf226,
SLC27A6, AL136501.1, USP10, SLC25A13, EPCAM, OTUD4, KDM3B, RNU6-169P, GPC4, SYCP2, MEIS2, COL17A1, ZDHHC20, BATF, SORBS2-AS1, AL121985.1, JARID2, ZSWIM5, RN7SL828P, LINC01441, DLX3, MUC12-AS1, ENSG00000271269, CALB1, MYRFL,
GPR183, AC011369.1, STPG3, ENSG00000254557, ADAM12, AC005342.2, LRRC28, LIFR, ITGAV, ENSG00000274934, ENSG00000280364, ENSG00000231441, TTLL13, APOA2, ENSG00000254014, LINC00609, PPM1H, SELENOP, CFAP36, ENSG00000213536, EDARADD, ZNF345, MTMR7, AKT1S1, ECT2L,
USP31, PBX1, AC090527.3, RCAN3, ENSG00000228161, UCK2, ENSG00000257839, KATNIP, ENSG00000235083, NAA30, LOC105372424, ANKRD1, MIEF1, THBS2, HEY1, STPG2, ENSG00000260057, ENSG00000269921, ATP2B1, TBC1D16, ENSG00000227487, MIR100HG, GLOD4, ENSG00000256725, CTSV,
FGGY, TSSK3, TLE6, TMCC3, AC093010.2, LOC124902013, ENSG00000242573, SKAP2, REST, MRI1, TMT1A, DDX59-AS1, ZBTB38, GALNT10, MESP2, ENSG00000273004, AC016813.1, PROX1, LINC00907, TP53TG5, ENSG00000237380, WNT5A, MAPK1, SPARC, VPS37B,
UGT2B7, KCNQ5, TRMU, LINC01559, GINS4, TMEM18-DT, OGT, BNC2, MN1, AC007036.3, ERBB2, ENSG00000279264, DYNLT2, COL6A4P1, COL22A1, CARD8, MARVELD3, LINC01585, USPL1, LINC01762, G2E3, ENSG00000234703, AL135923.1, CCDC13, LOC102723536,
DRG1P2, GSE1, ERLN, AC008871.1, LOC124904863, CHURC1-FNTB, KIF26B, SLC4A1AP, TRIM59, CITED1, SEMA3C, SCP2D1, LIMD1, GLCCI1, SPAG17, PRAF2, ENSG00000225632, SMC3, ST8SIA1, SPSB4, KYAT3, CLTRN, FGD3, ACAD8, FRY,
ENSG00000225442, PPP1R16B, TJP2, ADAR, ENSG00000241985, BCAR3, ENSG00000273259, IL7, RNY4P37, PTTG1P2, GJA4, CORO1C, CLMAT3, AC013726.1, EVA1A-AS, CHTF18, DAAM2-AS1, SEPTIN8, RN7SL163P, ENSG00000228430, CDC42BPB, AC092925.1, RBM15, LINC01829, SLC38A2,
ELAVL2, USP54, AC106028.5, ENSG00000267716, TTF1, PSD3, ABCB8, ITFG1, RBFOX2, ACVR2B, VCL, AL512283.1, ENSG00000227179, FGF8, FAM110C, ANK3, XRCC5, ENSG00000281079, RNF212B, HSPA4, D21S2088E, ANPEP, SSBP3, SMIM47, AP000864.1,
RABGAP1, LOC101929269, ENSG00000226803, DGCR2, LINC02247, FAM229A, CYMP, ENSG00000223575, ENSG00000254966, AC126175.2, RPS21P5, AL139123.1, CLDN18, AC121761.2, MAPK15, HCG27, ZNF557, ENSG00000271618, IRF8, FERRY3, ENSG00000235363, LINC02731, RPL12P7, FKBP7, AC104393.1,
MIA2, DCUN1D4, LINC01028, VCX3A, VWA3A, GTPBP8, AL161725.2, RNF10, ESRRB, RAPGEF2, ITM2C, AC063962.1, SEPHS1, EXOC7, XKR5, NAB2, OR5P3, MPZL2, FLVCR2, TOB1, ENSG00000235420, DIP2C, LOC105376174, MIR193BHG, ENSG00000270578,
AC112220.2, LMO7, FAM110B, ENSG00000248092, KHDC1L, AC084866.2, CCDC169, ENSG00000170919, DCLK1, MIR3945, WSCD1, BCKDK, ALDH1A2, NAAA, LOC105370061, ERC2, LEFTY2, RPL24P3, GLI2, ZDHHC8BP, MSH5-SAPCD1, RFPL3S, DHX38, TAF13, LOC124903372,
NEBL, PPM1A, ENSG00000283366, CDAN1, AP3B1, LNC-LBCS, RIOK1, ENSG00000219375, STAT2, TPI1, CMC1, DUSP3, MIR7974, SIGLECL1, MLC1, EHBP1, ENSG00000225712, ENSG00000213279, ARID4A, FILIP1, TENT4A, CASC2, RPL18AP4, CLIP1, PFKM,
SF3B6, ENSG00000213025, ANK2, ICAM3, ENSG00000223815, MGAT1, TBR1, SMAD3, RORA-AS1, ENSG00000004866, C1orf87, LRRFIP1, LINC00112, APOC1, HECA, AC011472.3, GADD45A, KDM2A, ST7-OT4, LINC01555, SLC49A4, PARM1-AS1, AL135905.1, CEP83, EPB41L4A,
RNU6-1177P, INTS6L-AS1, ADAMTS6, LEKR1, APOO, ENSG00000251271, OPA3, RASGRP3, GRIPAP1, ENSG00000271343, WARS2-AS1, BEND4, ZP2, MDM2, PIM1, OSBPL10, MIR302A, SMYD3, ELL2, IFT122, ENSG00000225385, PDE5A, LINC00670, KHDC1, BBC3,
AC010201.1, ENSG00000280229, ENSG00000228482, ENSG00000237363, SUPT7L, TNS3, CPNE4, ENSG00000253320, TRBV10-2, LOC101927143, HECTD3, FZD1, ENSG00000234282, PDHB, SCAF11, ENSG00000237609, TSKU-AS1, SRD5A3-AS1, MICB, AFDN, ENSG00000227008, ANKHD1-EIF4EBP3, CDH26, PRTFDC1, PTPRM,
FOXK2, MYO1H, SNRPN, LRRC20, ENSG00000259838, LINC00547, PPP1R12B, CCDC25, LDHB, NR3C1, KANSL1L, TXNDC16, ENSG00000256966, SYT6, KCNJ13, LRRTM4-AS1, VGLL3, ITSN2, AL450992.1, KANSL1, ELF1, SLC7A6, CD163L1, ANO7, RBM15-AS1,
SPINK5, LRRC7-AS1, P2RX4, F3, RNU6-410P, ENSG00000227615, FIGLA, RN7SKP161, TENM4, ENSG00000282024, ENSG00000277143, RNA5SP360, PPA1, AC012409.1, LOC105374971, ADD3-AS1, RHOBTB3, DDX39A, TPM1, ENSG00000269303, LMBRD2, IGFBP6, RNU6-304P, RPS15AP29, ENSG00000279631,
RXRG, ARMC1, AC017006.1, AC007563.2, NFE2L2, AC098484.2, AC004241.4, AC026785.3, AL606537.1, UGT2A3, ENSG00000184012, AC124290.2, TBC1D2B, SUCLG1, EML6, L1TD1, ENSG00000249378, EDC4, MYL7, MTND3P7, TXLNB, PRPF40B, PRICKLE1, SLFN12, SLC26A5,
GRAP2, FER1L4, INSYN2B, MTCYBP11, LAMC1, STAG3L5P, CRACR2A, NPL, EML1, CEP128, ENSG00000271888, NKTR, GNA14-AS1, CDC123, RYR3-DT, GALNT9, TTC6, RBPJ, ARHGAP15, ENSG00000245526, TNRC6B, CLCN6, CTNNB1, CALM1, BCL7C,
GAS7, TCF4, PROZ, AC144450.1, PHIP, CTAGE14P, ENSG00000233509, TRAJ44, TCAF1, PITX2, AP001267.4, ZNF101, PDCD6IP, ENSG00000257658, AC008761.1, TBCC, AC109462.1, VAV3, CFAP44, TIAM1, ZNF775-AS1, SLC39A10, SOWAHB, ENSG00000237139, SGK3,
SLC9A5, MIR4770, DPH6-DT, BRD2, TTC28-AS1, LOC105371956, MIR4634, ENSG00000255864, NXN, FLVCR2-AS1, AKAP6, TP53INP1, LINC01124, FBXW11, ENSG00000270798, ZNF343, TSPAN19, ENSG00000283208, SREK1, LOC105374593, HEY2-AS1, ZC3H12C, MICAL2, KDM1B, IGFBP7,
ENSG00000255507, ENSG00000214369, AVPR1B, AL583810.2, ZNF438, RNU6-751P, FAM234B, CYP2R1, ABCF3, CENPVL3, PRICKLE2, AL392023.1, MEF2C, CCNF, DSCAML1, ENSG00000233528, ZFP37, ENSG00000213594, LOC105372430, MSRB2, ENSG00000277583, ZNF839, AC012501.2, SLC23A2, CCR2,
SLC30A6P1, LINC00462, MZT2A, ANAPC2, P3H2-AS1, PARP15, ABHD16A, MMP25, SSU72, ATP13A4, AC117386.2, ZHX1, TCERG1, FAM230I, TNFRSF19, GBA1, ENSG00000232022, LGALS8, ENSG00000264920, ENSG00000250602, LZTS3, EGFR, FAM117A, ENSG00000218617, CDH20,
AL137071.1, EPHB1, PVT1, AC002558.2, SNCAIP, NCOA2, ZNF821, SESTD1, TBX3, AC009126.1, ANGPT4, LOC107985792, LINC02870, SUCLA2-AS1, GPM6B, MIR7851, LOC283299, ENSG00000225806, SMARCB1, ENSG00000230647, ENSG00000270709, DDX51, AP000911.1, UBE2B, LRRC2,
AC083836.1, FABP7, F10, CBLN3, AC069287.2, SOCS4, WBP1, FAM215A, C1QTNF6, ENSG00000149557, SRI, ENSG00000247699, GAREM1, CCDC93, TMEM263, TMC5-AS1, ZNF462, AC017104.1, GNRHR2, ANP32E, TBX22, DORIP1, AATF, SELENOTP2, ZNF622,
SYNE1, ENSG00000236751, GREM2, AL592494.2, SFTA1P, GZMK, ZNF202, HYI, PDE11A, LINC01775, BCL11A, AL592114.3, ENSG00000158747, RAB40A, FOXP1, DENND2D, RAI14, PTCHD4, ENSG00000235121, SCAPER, USP53, CCK, ENSG00000227755, UTRN, CARS2,
CECR3, MEG3, AC004917.1, TSPYL4, GPR55, WDPCP, HYI-AS1, CCDC169-SOHLH2, HABP2, RFFL, CALN1, COG4, RNA5SP182, CDH9, APOBEC3B, C3orf52, MED21, AP003498.1, ENSG00000108516, SMG6, SLC22A11, LINC00410, ZNRF3, ADCY8, NDUFB4P2,
LAMP3, ENSG00000176654, RPL23AP76, OLFM1, BTK, LOC101929268, LGALS4, CAST, SFTA3, LOC105376440, ARID3B, FAM86B3P, TLL1, SYNPR, BCAS1, REV3L, CFAP47, RFPL2, MTX3, MIR4768, RASSF5, CCDC63, SV2B, LOC124902062, ENSG00000164393,
WDR89, S100Z, RNU6-178P, NUP43, LINC00343, ASF1A, ENSG00000278234, SHISA5, PSMC2, CC2D2A, ENSG00000224157, ENSG00000239659, ENSG00000214826, PSIP1, APOL3, TCF7L1, WWOX, WASHC2A, PRKAB1, ENSG00000225746, RPS23P3, ZNF321P, ENSG00000224820, MALAT1, ARHGAP20,
MATN3, ENSG00000258179, ENSG00000262001, SLC34A2, ENSG00000245768, ENSG00000241228, MIR548H2, LINC02408, NUP42, ENSG00000254879, MCC, GRAMD1A, RPL7AP60, ENSG00000235382, NUTM1, AC025465.3, ENSG00000283155, EEF1A1P23, SLC1A2, SSUH2, ID2, ABCB7, NAA60, CBLB, CD86,
COPB2-DT, CEP135, SLC26A9, CPT1A, LINC02582, MEX3B, ASAP2, LMNTD1, AC103809.1, C2CD4A, KMT2A, ATL2, LINC01273, ENSG00000241754, SHB, CTNND2, LINC01699, TAF6, ENSG00000263311, CNGA4, FAM222A, RPS14P6, LINC01852, CADM3, AKIP1,
CEMIP2, ENSG00000227110, AC024909.1, GLRA3, RTN1, ENSG00000270993, IKZF5, SIRLNT, AC006064.1, ZNF219, NRG4, CDS2, PSMD3, UACA, AC011466.1, HISLA, WEE2P1, MAB21L3, AL391645.1, RNA5SP471, TTC17, SEPTIN7P1, ENSG00000236292, WNT3, ENSG00000242180,
CTF1, ZNF358, RIPOR2, ARHGEF9, KCTD10, OTX2, MYT1L, PSENEN, GLYATL1, LOC105379109, IFIT5, AKT2, ENSG00000262691, BLTP3B-DT, CTBP2, RNF32-DT, ENSG00000254483, KIFC3, ENSG00000238150, INTS3, ZNF74, NRXN2, ETV6, NAV2, ANKRD37,
OGFRL1, PTPN21, DYNLT4, ENSG00000245750, ENSG00000196593, U2AF1L4, PMEPA1, MGAT4D, GRAMD4, MIR1205, RARA, HAND2-AS1, ATG12, NMT1, RPL34P18, ANKDD1B, KDM5A, LINC01484, CDYL2, ALPK2, RNU6-1247P, MRPL57P3, ITIH5, MOK, GSTO1,
PDIA2, AC090993.1, IPCEF1, CD300LB, ENSG00000227454, CHCHD3, ATAD5, DNAJC13, MIR924HG, NEMP1, ENSG00000262801, CENPV, NCBP2L, PKHD1L1, DOCK8, AC091917.2, WDR62, AC073964.1, DYNC2H1, ARHGAP28, MAML3, MTUS1, CDC42EP3, DMAC2, CDKL3,
CBX5, GNAS, CCDC71L, LPAR6, KCNJ16, PRR5L, SLC25A35, CPAP, SMARCE1, CFAP221, PDE1B, PRSS51, ATP6V0D2, MIR3659, AANAT, SYCP2L, RFX5, ATXN7, GUK1, AEN, LINC01554, ENSG00000255921, AARS1, LIPC, OPALIN,
Z97198.1, MND1, SRRM1, OTUD5, LIMA1, ENSG00000279491, ENSG00000261637, FAM111A, NEAT1, PHLDA1, PIK3C2A, AP003306.2, PKN3, TRMO, ENSG00000235494, AR, RPL5P12, CLIC1, IGFBP3, TOGARAM2, ACADVL, NOD2, NDNF, PRPSAP1, LOC124906551,
DHX9, POLA2, AC242988.1, COXFA4L2, ERAP2, LINC02205, LINC00662, FBXW2, ARNT, MRPS9-AS1, LOC101929457, PRUNE2, AC011518.1, NRAL, TBL1XR1, AC003988.1, TEKT3, MCM10, LOC124905176, PCARE, ARHGEF4, AL160291.1, DLG2, RC3H2, RNU6-230P,
GAU1, IGSF10, IPO5, SGCZ, ENSG00000258769, ENSG00000259569, GABRA6, NBPF12, FNDC11, AL355581.1, PHAX, NSG1, RPL23AP8, LINC02140, TGIF1, DNAJB6, MIR522, ENSG00000236094, LINC02458, HNRNPD, ANKRD28, RNPEP, ADAM29, MYO16, ABCF2P1,
RNU2-17P, ARHGAP25, TCAIM, LARP4, ENSG00000253330, MAPRE1, ENSG00000145979, DVL2, ENSG00000226859, RGS20, HPS6, ENSG00000248803, ENSG00000218803, FIBCD1, UBA1, ENSG00000227508, AC009505.1, KCNRG, CHMP7, ABHD17B, ERCC8, OXSM, AC079896.1, AC103876.1, APPL2,
BOD1L1, OSBPL8, MTCL2, PIGO-AS1, PLEKHM3, ZSWIM4, NDFIP2-AS1, TMEM40, CAB39L, MAP2K4, GNG2, AL121988.1, LOC124902045, ZFPM1-AS1, GRM4, MPRIP, ISLR2, LINC01777, HECW2-AS1, RPL23AP18, MPHOSPH8, TNK2, ZIC2, MGC12916, ZNF701,
MIR3681HG, ENSG00000270458, TMEM87B, ADIPOR1, KCNE4, FDFT1, TMEM263-DT, RASIP1, ENSG00000273345, ENSG00000235308, SLC4A10, PTCH1, AC002511.1, ENSG00000177822, C19orf53, AMPD2, ENSG00000281162, LOC105372988, PLCE1-AS2, ADCY10P1, PCOLCE, CLEC20A, RN7SL35P, PLPPR1, AC009654.1,
PCMT1, POMT2, SH3BP4, ENSG00000201395, ENSG00000214145, ZNF664, AC106799.1, LOC124905951, MTMR4, PURG, LINC02179, MAPKAPK3, SACK1F, HLTF-AS1, ENSG00000228056, RAET1K, FGF13-AS1, ZNF18, HOMER2, AP001007.3, AL683887.1, SPHKAP, KLF8, HDAC9, SUGT1P1,
MARCHF1, SMIM10L2A, DENND5A, ENSG00000273129, RYR2, PARVB, DYNLT1, NFIB, NTM, RERE, MNT, RNU6-497P, NFASC, LAMTOR5-AS1, AC007347.1, HMGB1, ENSG00000213045, SLA, LINC02309, KRT86, PKNOX1, ANGPT2, PLAAT5, IL20, ENSG00000250103,
SLC7A3, ZNF638, CD36, IP6K1, LPCAT2, IPO11, BCL6, FHL1, PPP1R21, TPRG1, PRKCB, B4GALT1-AS1, VAMP2, ISLR2-AS1, TDP2, FLVCR1

Factor: FOXH1 (forkhead box H1)
